Organism: Homo sapiens
Source: Enrichr library DepMap CRISPR GeneDependency CellLines 2023
Set type: genes whose CRISPR knockout reduces the fitness of a cancer cell line
Resource: https://depmap.org/

Genes (219):
AAAS, ACOT12, AJM1, ALX3, ANAPC13, AP1G1, AQP7, ARHGAP11A, ARHGEF5, ARPC2, ASCC3, ATMIN, ATP13A1, ATP5MG, ATRX, ATXN10, BARD1, BCAR1, BECN1, BET1, BIRC6, BRAT1, BRCA1, C18ORF21, C19orf25,
C1QTNF4, CAB39, CACYBP, CARM1, CASC3, CCNE1, CCNE2, CDC42SE1, CENPX, CEP85, CFDP1, CHD8, CHTF18, CHTF8, CIRSR, CLCC1, CNN2, CRAMP1, CTAGE9, CTDNEP1, CUL2, DAXX, DCP2, DDA1, DDI2,
DENND4A, DHX35, DICER1, DNAJA1, DROSHA, DSCC1, DUXA, E2F3, ELMO2, ELOF1, EMC4, ESCO2, EXOC8, FAAP24, FAM171A2, FANCM, FBXO42, FERMT2, FIS1, FOXM1, GGNBP2, GJA3, GOLGA6D, GON4L, H2AC7,
H2BC26, H3-4, H3C11, H4C5, HDGFL2, HNRNPA1L2, INTS10, INTS13, INTS14, INTS15, ISCA1, ITGAV, ITGB5, KCTD10, KIF14, KIF2C, KIFBP, KPNA4, KRTAP9-6, LAMTOR1, LEMD2, LENG1, LGALS9B, LLPH, LMNA,
LSM12, LST1, LUC7L2, MAEA, MAP2K7, MAPRE1, MARCHF5, MCCD1, MED7, METTL15, MIX23, MON2, MYO1H, MZT2A, NAA30, NACA2, NCKAP1, NFE2L1, NFRKB, NR2C2AP, NSMCE1, NSMCE2, NUP35, NUP58, OLA1,
OR1E2, OR4K1, ORC2, PAK2, PARN, PDCD5, PDCL3, PDPR, PI4KB, PIK3R4, PKN2, PLAA, PNISR, POGZ, POLR1G, POM121, PRCC, PRDM10, PRKAR1A, PTK2, PTMS, RAB7A, RABL2A, RASA4, RBM12,
RBM27, RBM33, REV3L, RING1, RND1, RNF25, RNF40, RPRD1B, RRAD, SAMD4B, SAP130, SCG5, SEC62, SEPHS1, SGO2, SLC25A38, SLMAP, SNRNP48, SOWAHC, SPCS1, SUB1, TACC3, TADA2A, TAF1D, TAF4,
TEAD1, TFAP4, TIPARP, TIPRL, TLN1, TM9SF3, TNFRSF8, TRAF2, TRAPPC13, TRAPPC2L, TRIO, TSC22D2, TSEN34, TSPYL5, TXNRD1, UBB, UBE2H, UBE2T, UBE2V1, UFC1, USE1, USP1, USP17L10, UVRAG, VCL,
VEZT, VPS16, VPS4A, WDR26, WDR73, WWTR1, XAGE3, YAP1, YEATS2, ZBTB7A, ZC3H10, ZC3H13, ZDHHC5, ZNF143, ZNF468, ZNF593, ZNHIT1, ZRANB2, ZZZ3

Set: CAL-78
